Organism: Homo sapiens
Source: Harmonizome dataset GO Biological Process Annotations 2025
Set type: biological process
Association: gene-biological process associations from curated gene annotations
Measurement: association by literature curation

Genes (18):
- AZU1 (azurocidin 1)
- CD9 (CD9 molecule)
- CDH2 (cadherin 2)
- CDK6 (cyclin dependent kinase 6)
- GCM1 (GCM transcription factor 1)
- GCM2 (GCM transcription factor 2)
- METRN (meteorin, glial cell differentiation regulator)
- METTL14 (methyltransferase 14, N6-adenosine-methyltransferase non-catalytic subunit)
- METTL3 (methyltransferase 3, N6-adenosine-methyltransferase complex catalytic subunit)
- MIOS (meiosis regulator for oocyte development)
- MMP24 (matrix metallopeptidase 24)
- NDUFS2 (NADH:ubiquinone oxidoreductase core subunit S2)
- NFIB (nuclear factor I B)
- PAX2 (paired box 2)
- PHOX2B (paired like homeobox 2B)
- RELN (reelin)
- TGFB2 (transforming growth factor beta 2)
- VCAN (versican)

Gene list: gliogenesis
The process that results in the generation of glial cells. This includes the production of glial progenitors and their differentiation into mature glia. (Gene Ontology, GO_0042063)
Link: http://amigo.geneontology.org/amigo/term/GO:0042063
